# peptidoglycan binding

Organism: Macaca mulatta
Source: Gene Ontology annotations
Aspect: molecular function
Evidence codes: IEA electronic annotation

Interacting selectively and non-covalently, in a non-covalent manner, with peptidoglycan, any of a class of glycoconjugates found in bacterial cell walls.

Genes annotated directly (2):
- A0A5F8ADS5: contributes to, IEA
- JCHAIN (joining chain of multimeric IgA and IgM): contributes to, IEA

Genes annotated directly: enables, IEA (13):
- PGLYRP4 (peptidoglycan recognition protein 4)
- RNASE7 (ribonuclease A family member 7)
- TLR2 (toll like receptor 2)
- REG3G (regenerating family member 3 gamma)
- NOD2 (nucleotide binding oligomerization domain containing 2)
- NOD1 (nucleotide binding oligomerization domain containing 1)
- PGLYRP1 (peptidoglycan recognition protein 1)
- LYSMD3 (LysM domain containing 3)
- ZG16 (zymogen granule protein 16)
- HK1 (hexokinase 1)
- PGLYRP3 (peptidoglycan recognition protein 3)
- TREM2 (triggering receptor expressed on myeloid cells 2)
- PGLYRP2 (peptidoglycan recognition protein 2)

Identifier: GO:0042834
Parent terms: is a glycosaminoglycan binding
